Organism: Rattus norvegicus
Source: miEAA, miRWalk GO mature

microRNAs (1):
rno-miR-23b-3p

microRNA set: GO0005160 transforming growth factor beta receptor binding
